Organism: Homo sapiens
Source: DISEASES (Jensen lab), knowledge channel; confidence from 1 to 5

Genes annotated directly (1):
- DYSF (dysferlin): confidence 3, AmyCo | confidence 5, MedlinePlus | confidence 4, UniProtKB-KW

Genes annotated directly: confidence 5, MedlinePlus (35):
- TNNI2 (troponin I2, fast skeletal type)
- SPEG (striated muscle enriched protein kinase)
- FBN2 (fibrillin 2)
- MT-TP (mitochondrially encoded tRNA proline)
- DNM2 (dynamin 2)
- MT-TK (mitochondrially encoded tRNA lysine)
- OPA1 (OPA1 mitochondrial dynamin like GTPase)
- MT-TH (mitochondrially encoded tRNA histidine)
- MYH7 (myosin heavy chain 7)
- MT-TV (mitochondrially encoded tRNA valine)
- CNBP (CCHC-type zinc finger nucleic acid binding protein)
- MT-TS2 (mitochondrially encoded tRNA serine 2 (AGU/C))
- MYH3 (myosin heavy chain 3)
- CCDC78 (coiled-coil domain containing 78)
- AFG3L2 (AFG3 like matrix AAA peptidase subunit 2)
- BIN1 (bridging integrator 1)
- PABPN1 (poly(A) binding protein nuclear 1)
- MT-TF (mitochondrially encoded tRNA phenylalanine)
- DUX4 (double homeobox 4)
- MTM1 (myotubularin 1)
- MYBPC1 (myosin binding protein C1)
- MT-TS1 (mitochondrially encoded tRNA serine 1 (UCN))
- MSTN (myostatin)
- CLCN1 (chloride voltage-gated channel 1)
- SPG7 (SPG7 matrix AAA peptidase subunit, paraplegin)
- GNE (glucosamine (UDP-N-acetyl)-2-epimerase/N-acetylmannosamine kinase)
- MT-TT (mitochondrially encoded tRNA threonine)
- DMPK (DM1 protein kinase)
- MT-TI (mitochondrially encoded tRNA isoleucine)
- MT-TL1 (mitochondrially encoded tRNA leucine 1 (UUA/G))
- CACNA1S (calcium voltage-gated channel subunit alpha1 S)
- STAC3 (SH3 and cysteine rich domain 3)
- TNNT3 (troponin T3, fast skeletal type)
- SMCHD1 (structural maintenance of chromosomes flexible hinge domain containing 1)
- RYR1 (ryanodine receptor 1)

Genes annotated directly: confidence 5, MedlinePlus | confidence 4, UniProtKB-KW (69):
- ACTA1 (actin alpha 1, skeletal muscle)
- ANO5 (anoctamin 5)
- B3GALNT2 (beta-1,3-N-acetylgalactosaminyltransferase 2)
- B4GAT1 (beta-1,4-glucuronyltransferase 1)
- BAG3 (BAG cochaperone 3)
- CAPN3 (calpain 3)
- CFL2 (cofilin 2)
- COL6A1 (collagen type VI alpha 1 chain)
- COL6A2 (collagen type VI alpha 2 chain)
- COL6A3 (collagen type VI alpha 3 chain)
- CRPPA (CDP-L-ribitol pyrophosphorylase A)
- CRYAB (crystallin alpha B)
- DAG1 (dystroglycan 1)
- DES (desmin)
- DNA2 (DNA replication helicase/nuclease 2)
- DNAJB6 (DnaJ heat shock protein family (Hsp40) member B6)
- EMD (emerin)
- FHL1 (four and a half LIM domains 1)
- FKRP (fukutin related protein)
- FKTN (fukutin)
- FLNC (filamin C)
- GMPPB (GDP-mannose pyrophosphorylase B)
- HNRNPDL (heterogeneous nuclear ribonucleoprotein D like)
- HSPB8 (heat shock protein family B (small) member 8)
- KBTBD13 (kelch repeat and BTB domain containing 13)
- KLHL40 (kelch like family member 40)
- KLHL41 (kelch like family member 41)
- LAMA2 (laminin subunit alpha 2)
- LARGE1 (LARGE xylosyl- and glucuronyltransferase 1)
- LDB3 (LIM domain binding 3)
- LMNA (lamin A/C)
- LMOD3 (leiomodin 3)
- MT-ND1 (mitochondrially encoded NADH dehydrogenase 1)
- MT-ND5 (mitochondrially encoded NADH dehydrogenase 5)
- MYOT (myotilin)
- NEB (nebulin)
- PLEC (plectin)
- POGLUT1 (protein O-glucosyltransferase 1)
- POLG (DNA polymerase gamma, catalytic subunit)
- POLG2 (DNA polymerase gamma 2, accessory subunit)
- POMGNT1 (protein O-linked mannose N-acetylglucosaminyltransferase 1 (beta 1,2-))
- POMGNT2 (protein O-linked mannose N-acetylglucosaminyltransferase 2 (beta 1,4-))
- POMK (protein O-mannose kinase)
- POMT1 (protein O-mannosyltransferase 1)
- POMT2 (protein O-mannosyltransferase 2)
- POPDC1 (popeye domain cAMP effector 1)
- POPDC3 (popeye domain cAMP effector 3)
- RNASEH1 (ribonuclease H1)
- RRM2B (ribonucleotide reductase regulatory TP53 inducible subunit M2B)
- RXYLT1 (ribitol xylosyltransferase 1)
- SELENON (selenoprotein N)
- SGCA (sarcoglycan alpha)
- SGCB (sarcoglycan beta)
- SGCD (sarcoglycan delta)
- SGCG (sarcoglycan gamma)
- SLC25A4 (solute carrier family 25 member 4)
- SYNE1 (spectrin repeat containing nuclear envelope protein 1)
- SYNE2 (spectrin repeat containing nuclear envelope protein 2)
- TCAP (titin-cap)
- TK2 (thymidine kinase 2)
- TMEM43 (transmembrane protein 43)
- TNNT1 (troponin T1, slow skeletal type)
- TNPO3 (transportin 3)
- TPM2 (tropomyosin 2)
- TPM3 (tropomyosin 3)
- TRAPPC11 (trafficking protein particle complex subunit 11)
- TRIM32 (tripartite motif containing 32)
- TTN (titin)
- TWNK (twinkle mtDNA helicase)

Genes annotated directly: confidence 4, UniProtKB-KW (31):
BET1, CAV3, CHKB, COL12A1, DGUOK, DPM1, DPM2, DPM3, GGPS1, GIPC1, GOSR2, HMGCR, INPP5K, ITGA7, JAG2, KY, LIMS2, MGME1, MT-ND4, MT-ND6, MYL2, MYPN, PYROXD1, RRM1, SNUPN,
SVIL, TOP3A, TOR1AIP1, TRIP4, TYMP, UNC45B

Further genes annotated to more specific terms (31):
- PFKM (phosphofructokinase, muscle)
- CHRNA1 (cholinergic receptor nicotinic alpha 1 subunit)
- TAAR1 (trace amine associated receptor 1)
- ATP2A1 (ATPase sarcoplasmic/endoplasmic reticulum Ca2+ transporting 1)
- MYH6 (myosin heavy chain 6)
- SLC16A2 (solute carrier family 16 member 2)
- HNRNPA1 (heterogeneous nuclear ribonucleoprotein A1)
- HTR2A (5-hydroxytryptamine receptor 2A)
- VCP (valosin containing protein)
- HNRNPA2B1 (heterogeneous nuclear ribonucleoprotein A2/B1)
- CTNNB1 (catenin beta 1)
- MCCC1 (methylcrotonyl-CoA carboxylase subunit 1)
- UBA1 (ubiquitin like modifier activating enzyme 1)
- RAPSN (receptor associated protein of the synapse)
- SUCLA2 (succinate-CoA ligase ADP-forming subunit beta)
- HCN4 (hyperpolarization activated cyclic nucleotide gated potassium channel 4)
- FBXL4 (F-box and leucine rich repeat protein 4)
- SCN5A (sodium voltage-gated channel alpha subunit 5)
- MT-ATP6 (mitochondrially encoded ATP synthase 6)
- VHL (von Hippel-Lindau tumor suppressor)
- MCCC2 (methylcrotonyl-CoA carboxylase subunit 2)
- APC (APC regulator of Wnt signaling pathway)
- CHRND (cholinergic receptor nicotinic delta subunit)
- ODAM (odontogenic, ameloblast associated)
- SCN4A (sodium voltage-gated channel alpha subunit 4)
- ADRB2 (adrenoceptor beta 2)
- ASAH1 (N-acylsphingosine amidohydrolase 1)
- CHRNG (cholinergic receptor nicotinic gamma subunit)
- COMT (catechol-O-methyltransferase)
- OTULIN (OTU deubiquitinase with linear linkage specificity)
- SLC6A4 (solute carrier family 6 member 4)

Term: muscle tissue disease
A muscular disease located in the muscle tissue.
Identifier: DOID:66
Synonyms: muscle tissue disorder
Parent terms: is a muscular disease
Child terms with annotated genes: distal arthrogryposis (7); 3-methylcrotonyl-CoA carboxylase deficiency (2); sinoatrial node disease (3); myostatin-related muscle hypertrophy (1); myopathy (145); malignant hyperthermia (7); Muscle Tissue Neoplasms (4); atrophic muscular disease (1)
